GO0045599 negative regulation of fat cell differentiation
Homo sapiens, miEAA, miRWalk GO mature

microRNAs (81):
hsa-let-7a-5p, hsa-let-7b-5p, hsa-let-7c-5p, hsa-let-7e, hsa-let-7e-5p, hsa-miR-1-3p, hsa-miR-100-5p, hsa-miR-103a-3p, hsa-miR-106b-3p, hsa-miR-106b-5p, hsa-miR-107, hsa-miR-122-5p, hsa-miR-124-3p, hsa-miR-128-3p, hsa-miR-1297, hsa-miR-1301-3p, hsa-miR-132-3p, hsa-miR-138-5p, hsa-miR-141-3p, hsa-miR-148b-3p, hsa-miR-153-3p, hsa-miR-155-5p, hsa-miR-15a-5p, hsa-miR-16-5p, hsa-miR-181a-5p,
hsa-miR-181b-5p, hsa-miR-181c-5p, hsa-miR-182-5p, hsa-miR-183-5p, hsa-miR-186-5p, hsa-miR-18a-5p, hsa-miR-192-5p, hsa-miR-193b-3p, hsa-miR-196a-5p, hsa-miR-199a-5p, hsa-miR-19a-3p, hsa-miR-200a-3p, hsa-miR-200b-3p, hsa-miR-200c-3p, hsa-miR-203a-3p, hsa-miR-20a-5p, hsa-miR-21-5p, hsa-miR-215-5p, hsa-miR-216a-5p, hsa-miR-217-5p, hsa-miR-221-3p, hsa-miR-223-3p, hsa-miR-24-3p, hsa-miR-26a-5p, hsa-miR-26b-5p,
hsa-miR-27a-3p, hsa-miR-30a-5p, hsa-miR-31-5p, hsa-miR-32-5p, hsa-miR-320a-3p, hsa-miR-320c, hsa-miR-324-3p, hsa-miR-331-3p, hsa-miR-335-5p, hsa-miR-340-5p, hsa-miR-34a-5p, hsa-miR-34b-3p, hsa-miR-365a-3p, hsa-miR-375-3p, hsa-miR-429, hsa-miR-449a, hsa-miR-449b-5p, hsa-miR-484, hsa-miR-511-5p, hsa-miR-524-5p, hsa-miR-590-3p, hsa-miR-628-3p, hsa-miR-633, hsa-miR-7-5p, hsa-miR-744-5p,
hsa-miR-769-3p, hsa-miR-9-5p, hsa-miR-92a-3p, hsa-miR-940, hsa-miR-96-5p, hsa-miR-98-5p
